Motor axonal neuropathy
Homo sapiens, DisGeNET, all sources

UMLS: C2749625
Class: Finding

Score 0.1 to 0.3 (27):
ALAD HARS1 HINT1 HNRNPA1 HNRNPA2B1 IGHMBP2 PEX10 SPG7 TBCD VCP WARS1 XK AAAS GAN AIFM1 CTDP1 PNPLA6 TDRKH PLEKHG4 GMPPA KCNK9 WDR48 TRAPPC11 KLC2 COASY
C19orf12 SLC52A3
